Orexin receptor type 2 (HCRTR2)
Therapeutic Target Database, successful target

Gene: HCRTR2
Synonyms: Ox2r; Ox2-R; Ox-2-R; Orexin-2 receptor; Hypocretin receptor type 2; HFGANP
Class: GPCR rhodopsin
Function: Triggers an increase in cytoplasmic Ca(2+) levels in response to orexin-A binding. Nonselective, high-affinity receptor for both orexin-A and orexin-B neuropeptides.

Drugs by highest clinical status
Approved: Suvorexant (modulator)
Phase 2: MK-3697 (modulator); MIN-202 (antagonist); TAK-861
Phase 1: TAK-925
Patented: 1,2-diamino cyclopentane-based derivative 25 (antagonist); 1,2-diamino cyclopentane-based derivative 5 (antagonist); 1,2-diamino cyclopentane-based derivative 20 (antagonist); 1,2-diamino cyclopentane-based derivative 15 (antagonist); 1,2-diamino cyclopentane-based derivative 13 (antagonist); 1,2-diamino cyclopentane-based derivative 9 (antagonist); 1,2-diamino cyclopentane-based derivative 8 (antagonist); 1,2-diamino cyclopentane-based derivative 26 (antagonist); 1,2-diamino cyclopentane-based derivative 2 (antagonist); 1,2-diamino cyclopentane-based derivative 12 (antagonist); 1,2-diamino cyclopentane-based derivative 18 (antagonist); 1,2-diamino cyclopentane-based derivative 29 (antagonist); 1,2-diamino cyclopentane-based derivative 22 (antagonist); 1,2-diamino cyclopentane-based derivative 27 (antagonist); 1,2-diamino cyclopentane-based derivative 31 (antagonist); 1,2-diamino cyclopentane-based derivative 16 (antagonist); 1,2-diamino cyclopentane-based derivative 21 (antagonist); 1,2-diamino cyclopentane-based derivative 33 (antagonist); 1,2-diamino cyclopentane-based derivative 11 (antagonist); 1,2-diamino cyclopentane-based derivative 34 (antagonist); 1,2-diamino cyclopentane-based derivative 10 (antagonist); 1,2-diamino cyclopentane-based derivative 24 (antagonist); 1,2-diamino cyclopentane-based derivative 19 (antagonist); 1,2-diamino cyclopentane-based derivative 14 (antagonist); 1,2-diamino cyclopentane-based derivative 23 (antagonist); 1,2-diamino cyclopentane-based derivative 32 (antagonist); 1,2-diamino cyclopentane-based derivative 7 (antagonist); 1,2-diamino cyclopentane-based derivative 30 (antagonist); 1,2-diamino cyclopentane-based derivative 17 (antagonist); 1,2-diamino cyclopentane-based derivative 3 (antagonist); 1,2-diamino cyclopentane-based derivative 1 (antagonist); 1,2-diamino cyclopentane-based derivative 4 (antagonist); 1,2-diamino cyclopentane-based derivative 6 (antagonist)
Investigative: JNJ-10397049 (modulator); EMPA (antagonist); TCS-OX2-29 (antagonist); [3H]SB-674042 (antagonist); SB-408124 (antagonist); orexin-B (agonist); PMID15261275C1 (antagonist); SB-334867 (antagonist)
